Organism: Mus musculus
Source: Enrichr library MGI Mammalian Phenotype Level 4 2024
Set type: genes associated with a phenotype
Resource: http://www.informatics.jax.org/

Genes (13):
- Adgrg6 (adhesion G protein-coupled receptor G6)
- Akap13 (A kinase anchor protein 13)
- Btaf1 (B-TFIID TATA-box binding protein associated factor 1)
- Gata4 (GATA binding protein 4)
- Gata5 (GATA binding protein 5)
- Jmjd6 (jumonji domain containing 6)
- Kdm6a (lysine (K)-specific demethylase 6A)
- Lemd2 (LEM domain containing 2)
- Med1 (mediator complex subunit 1)
- Myh10 (myosin, heavy polypeptide 10, non-muscle)
- Pdcd10 (programmed cell death 10)
- Rbm24 (RNA binding motif protein 24)
- Sptbn1 (spectrin beta, non-erythrocytic 1)

Gene list: Myocardial Trabeculae Hypoplasia MP:0010503
